# BIOCARTA_CERAMIDE_PATHWAY

Organism: Rattus norvegicus
Source: MSigDB C2, Enrichment Map gene sets
Note: members projected from human orthologs

Genes (21):
Aifm1, Bad, Bax, Bcl2, Casp8, Fadd, Map2k1, Map2k4, Map3k1, Mapk1, Mapk3, Mapk8, Nfkb1, Nsmaf, Raf1, Rela, Ripk1, Smpd1, Tnfrsf1a, Tradd, Traf2
